# RNA helicase activity (GO:0003724)

Organism: Caenorhabditis elegans
Source: WormEnrichr library GO Molecular Function AutoRIF Predicted zscore
Set type: genes predicted for the term from their co-expression with genes already linked to it

Genes (200):
cku-70, glp-1, cec-6, bath-19, hrpk-2, R07B7.2, T26A5.2, dgk-4, smgl-1, hpo-40, rmh-1, him-17, vps-8, sart-3, eri-1, such-1, spd-5, npp-21, trr-1, npp-15, tpp-2, C28A5.1, msh-2, snpc-4, Y71H2B.5,
smc-6, K11H3.8, dcaf-1, morc-1, mut-14, rad-54.L, catp-6, znfx-1, R05D3.12, npp-14, K06B9.4, ints-2, rtel-1, F52C6.3, rrf-3, rpc-1, set-5, isw-1, fcd-2, msh-5, egl-45, dna-2, Y57A10A.7, bath-34, pole-1,
ubr-4, zim-3, herd-1, gon-4, coh-4, coh-3, npp-12, C16C8.21, C09D4.4, smg-3, rod-1, zyg-9, Y57A10A.1, C16A11.3, ythc-2, B0001.2, tra-2, npp-3, apc-1, K11H3.4, pid-4, pold-1, Y32B12B.4, rga-3, H04D03.2,
rev-3, Y57A10A.2, R11D1.1, drp-1, C27F2.7, hcp-1, rde-1, bath-7, mel-28, wrn-1, C30G12.6, glh-3, heri-1, C18H2.2, lrg-1, athp-1, bath-21, M116.5, mus-101, parn-1, mut-7, wago-1, nefr-1, M162.9, B0250.7,
bath-12, clk-2, cep-1, sin-3, R10H10.7, smc-4, C17G10.1, bltp-2, atl-1, duo-1, K05C4.4, fbxa-198, btf-1, lotr-1, gcn-2, ints-1, npp-6, Y37H2A.7, met-2, ubr-5, him-1, klp-19, mre-11, T23H2.3, him-6,
nyn-1, prg-1, apc-17, nmy-2, F54B3.1, F26G1.1, ddb-1, msh-6, athp-2, npp-10, bath-11, C16A11.4, set-24, D1044.6, Y35H6.3, T07C4.3, F25G6.9, rad-50, ddx-19, bmk-1, fbxa-197, F45F2.10, polq-1, scc-1, parg-1,
Y57A10A.4, pid-5, hcp-4, H05L14.2, drh-3, cyk-3, hcp-2, bath-14, F55A3.7, mip-1, T16G12.6, htp-3, F54D10.4, duo-3, sep-1, T14B4.1, dhc-1, elpc-1, K12D12.5, lex-1, Y53C10A.1, smc-5, ztf-1, F55A11.4, ecps-1,
F54E12.2, ego-1, citk-2, F01G4.4, toe-1, Y110A7A.9, cua-1, mip-2, aspm-1, let-716, C16A11.5, Y37H2A.18, hrde-1, fbxa-203, let-363, hira-1, R119.1, mtr-4, dars-2, dcr-1, xpf-1, tbcd-1, dom-3, tim-1, smgl-2
